Organism: Homo sapiens
Source: DSigDB
Evidence: ChEMBL activity

Targets (1):
- NFE2L2 (NFE2 like bZIP transcription factor 2): Potency 51.7 nM

Compound: prednisolone acetate
